ABI1 (Homo sapiens): relations recorded in MSigDB transcription factor motif sets

ABI1 has its expression controlled by FOXA1; LEF1; NRF1; ONECUT1; PAX4; SPI1.